STK33 (serine/threonine kinase 33)
Homo sapiens, KEA3, PhosphoSitePlus 2021 library

Content: substrates from PhosphoSitePlus

Substrates (1):
- STK33 (serine/threonine kinase 33)
